Hemostasis R-HSA-109582
Homo sapiens, Enrichr library Reactome 2022

Set type: genes taking part in a curated pathway
Resource: https://reactome.org/download-data

Genes (576):
TSPAN7, PSG11, MERTK, GNG4, THBD, AAMP, GYPB, IRF1, DOCK9, HRG, ITGAM, IFNA10, KIF18A, ATP2A1, PLA2G4A, GATA1, MAPK14, FN1, ECM1, FGB, PPP2R5E, TRPC7, GUCY1A2, GYPE, FAM110A,
TNFRSF10A, NANOS3, PF4V1, ABL1, PIK3CA, FGR, PLG, MAG, JMJD1C, SPARC, DGKD, PRKCE, PLAT, DEAF1, DOK2, IFNA17, RAPGEF4, GYPC, ATP2A2, DGKZ, THBS1, KIF1A, CAV1, CSK, MAPK3,
LCK, APOOL, CEACAM1, DOCK2, SYTL4, CDC42, P2RY12, RHOA, VEGFC, DGKG, GP6, VAV1, SLC7A5, KIF11, ATP2B1, P2RX1, OLA1, GNAI2, GATA3, ITGA2, GATA4, ENDOD1, KIF3A, SH2B3, KIF13B,
AKAP10, SCCPDH, H3-3B, CDK5, CD177, CD63, VEGFB, TREM1, TBXA2R, PIK3R5, SFTPA2, CD9, JCHAIN, HDAC2, IGLL5, KIF21A, ATP2B3, MMRN1, DOCK5, DOCK4, GNG8, GRB14, PRKAR1A, ATP1B3, ITGA3,
DOCK6, DOCK7, GNG5, GAS6, VPREB3, PRKCG, STXBP2, YWHAZ, FAM3C, KIF12, KIF21B, TRPC3, SLC7A6, VPS45, RAPGEF3, CD99, ORM1, ZNF160, CTSW, PRKACB, DGKI, FYN, F3, MAFK, PPP2CB,
BRPF3, SDC4, TUBA4A, F8, KIF6, GNG3, DOCK11, KIF4A, PDGFB, KDM1A, SLC16A1, AKT1, BCAR1, P2RY1, RARRES2, KIF20B, GNA13, TMSB4X, RASGRP1, ATP1B2, CALM1, F2RL2, DGKH, ORM2, KCNMB4,
GNAT3, DOCK10, PRKAR2A, SRC, IFNA7, P2RX3, SIRPG, MFN2, SERPINB8, CABLES1, KNG1, DGKQ, KIF20A, SGPP2, QSOX1, KIF25, PPP2CA, JAM2, SH2B2, LOC112694756, SYK, PDE5A, KIF1B, KIF23, ZFPM1,
ITGA2B, KIF26B, MANF, CXADR, PCYOX1L, APOB, SERPINE2, MAFF, TTF2, ITGA1, PPP2R5B, GNG12, P2RX7, P2RX4, SLC7A10, EHD2, CAP1, GP1BA, GNB1, DAGLB, SH2B1, KIF3B, PRKG1, KLC4, GUCY1A1,
ITGB1, PRTN3, DGKB, RNASE1, PTPN11, ABHD12, CD109, DAGLA, RHOG, LRP8, RASGRP2, JAM3, PRKCA, PRKCH, STXBP3, PPP2R5A, TGFB2, EHD3, ITGAV, C1QBP, SCG3, VTI1B, GNGT2, AHSG, PSG8,
PDE1B, PPP2R5D, PPP2R1B, PIK3CB, HSPA5, KIF5B, ACTN2, HBG1, HRAS, ANGPT2, ITPR3, LAMP2, GNAI3, PFN1, PRKAR1B, MAFG, SERPINA4, TNFRSF10B, DOCK3, RAD51B, ESAM, SIRPA, CALU, KIF9, NHLRC2,
ZFPM2, PSG5, PDPN, CDK2, PTGIR, ITIH3, CD44, KIF2A, CD84, KCNMB1, SERPINB2, ANGPT4, GNG10, RNASE3, F2R, ABHD6, GP5, VAV2, L1CAM, VEGFD, KIF2B, ADRA2B, ITGAL, KIF5A, ITGB3,
PRKCZ, MAGED2, VPREB1, GRB2, SLC7A8, ACTN1, KIF1C, IGF1, ATP2B4, GPC1, PSG7, GNA11, TMX3, GUCY1B1, PRKCD, EGF, VCL, PPBP, SLC7A11, GNG13, TEX264, SLC8A2, LY6G6F, EHD1, PDE10A,
IFNA8, DGKK, SPNS1, RBSN, PTPN1, F7, GNAI1, PDE9A, FGA, CD47, TRPC6, ANXA5, JAML, CARMIL1, ADRA2A, CAPZA1, PSG9, SLC7A7, GATA2, SELL, F11R, KIF3C, GNB5, PECAM1, CAPZB,
PLCG1, H3C13, CEACAM5, RACGAP1, CD74, CEACAM21, SERPINA3, TNFRSF10D, SERPINC1, TGFB1, SERPINB6, ITIH4, SDC1, PSG3, PRKCQ, ANGPT1, PLAU, SLC16A8, MICAL1, FLNA, DGKA, SELENOP, S100A9, ITPK1, SIN3A,
FCER1G, ITGA5, TLN1, PDE2A, INPP5D, SLC3A2, PDPK1, RAB27B, TTR, APLP2, GP9, CABLES2, H3C7, RAB5A, SLC7A9, WDR1, IFNA1, TIMP3, GLG1, IFNA14, PRKAR2B, PRKG2, PPP2R1A, HABP4, KIFAP3,
CLU, GNA12, APP, GNB2, PIK3R2, GNAS, FCAMR, PLCG2, RCOR1, FERMT3, ORAI1, CD58, ITGA10, KIF18B, PIK3CG, GATA6, ITGA6, ANXA2, A1BG, CD2, GNGT1, HBE1, LYN, KIFC2, TOR4A,
KCNMB3, SDC3, ITPR1, LEFTY2, F5, STIM1, IFNA4, CHID1, AKAP1, YES1, TEK, CAPZA2, NANOS2, CD99L2, ITGAX, FGG, SERPIND1, KIF27, F13A1, SHC1, ATP1B1, SELPLG, PPIL2, ITGA4, STX4,
NRAS, JAK2, S100A10, MGLL, NANOS1, PHF21A, GNAQ, GTPBP2, IFNA5, PSG4, LGALS3BP, ITPR2, ATP2A3, HMG20B, HBG2, PLAUR, IFNB1, PRKCB, MMP1, SERPINF2, PLEK, WEE1, KCNMA1, SLC16A3, GRB7,
TP53, TIMP1, IRF2, F9, F12, ITGB2, EPCAM, PSG2, NFE2, ABCC4, CYRIB, GNB3, PAFAH2, MFN1, LCP2, KIF5C, DOCK1, ACTN4, KIF22, GNA15, APBB1IP, KIF4B, RAP1B, PRKACG, TFPI,
IFNA21, SLC8A1, PROS1, ALB, RAD51C, PF4, PDGFA, KIF26A, P2RX6, IGF2, HBD, BSG, PIKFYVE, SDC2, RHOB, KLC1, IGLL1, KIF2C, PCDH7, CEACAM6, PPP2R5C, SOD1, SERPINE1, IFNA6, GNA14,
CDC37L1, TAGLN2, CENPE, THPO, MAPK1, SLC8A3, IFNA16, OLR1, PIK3R3, SERPINA1, RAC2, VPS72, ISLR, SRGN, F13B, KLKB1, GNG11, MYB, PROCR, KIF19, PDE11A, PTK2, SERPINA5, TF, MPL,
PRCP, PTPN6, CLEC1B, IRAG1, VEGFA, APOA1, CYB5R1, PSG6, GNG2, ARRB2, IFNA2, PHACTR2, DGKE, F2RL3, GNB4, KIF15, LHFPL2, CD244, GATA5, KIFC1, AK3, TGFB3, CEACAM8, SOS1, CBX5,
KLC3, HDAC1, CLEC3B, ARRB1, P2RX2, PPIA, VWF, CD48, PICK1, PDE1A, DOCK8, ADRA2C, GNG7, SELE, KIF16B, CRK, SERPING1, PIK3R1, CD36, ORAI2, RAP1A, VAV3, PIK3R6, PROC, APOH,
SRI
